translation repressor activity
Homo sapiens, miEAA, miRPathDB GO Molecular function mature

microRNAs (12):
hsa-miR-3692-3p, hsa-miR-138-5p, hsa-miR-25-3p, hsa-miR-21-5p, hsa-miR-208a-3p, hsa-miR-93-3p, hsa-miR-6069, hsa-miR-4521, hsa-miR-4467, hsa-miR-4302, hsa-miR-593-5p, hsa-miR-208b-3p
